# nuclear type mitochondrial complex I deficiency 27

Organism: Xenopus tropicalis
Source: Alliance of Genome Resources disease annotations
Evidence codes: IEA electronic annotation

A nuclear type mitochondrial complex I deficiency that has material basis in homozygous or compound heterozygous mutation in the MTFMT gene on chromosome 15q22.31.

Associated genes (1):
- mtfmt (mitochondrial methionyl-tRNA formyltransferase): implicated via orthology, IEA based on MTFMT (Hsa)

Identifier: DOID:0112090
Synonyms: MC1DN27
Parent terms: is a autosomal recessive disease; is a nuclear type mitochondrial complex I deficiency
